positive regulation of collateral sprouting
Homo sapiens, Gene Ontology annotations

Any process that activates or increases the frequency, rate or extent of collateral sprouting.

Identifier: GO:0048672
Synonyms: up regulation of collateral sprouting; up-regulation of collateral sprouting; upregulation of collateral sprouting
Parent terms: is a positive regulation of cell growth; is a positive regulation of developmental growth; is a regulation of collateral sprouting; is a positive regulation of axonogenesis
Regulates: positively regulates collateral sprouting
Aspect: biological process
Evidence codes: IDA direct assay; IEA electronic annotation; IMP mutant phenotype

Genes annotated directly (4):
- BCL11A (BCL11 transcription factor A): involved in, IMP PMID:19616629
- BDNF (brain derived neurotrophic factor): involved in, IDA (has input UniProtKB:Q91987; part of brain-derived neurotrophic factor receptor signaling pathway) PMID:19036963
- EFNA5 (ephrin A5): involved in, IEA
- SEMA4D (semaphorin 4D): involved in, IMP PMID:19788569
